# response to starvation

Organism: Drosophila melanogaster
Source: Gene Ontology annotations
Aspect: biological process
Evidence codes: IBA biological aspect of ancestor; IDA direct assay; IEA electronic annotation; IEP expression pattern; IMP mutant phenotype; ISS sequence or structural similarity; NAS non-traceable author statement; TAS traceable author statement

Any process that results in a change in state or activity of a cell or an organism (in terms of movement, secretion, enzyme production, gene expression, etc.) as a result of a starvation stimulus, deprivation of nourishment.

Genes annotated directly (61):
- Ac76E (Adenylyl cyclase 76E): involved in, IDA PMID:19651894
- Akh (Adipokinetic hormone): involved in, IMP PMID:26275422
- Aps (Aps pyrophosphatase): involved in, IMP PMID:26168034
- Atg1 (Autophagy-related 1): involved in, NAS PMID:22562043; IMP PMID:28904211; IBA
- Atg101 (Autophagy-related 101): involved in, NAS PMID:22562043
- Atg13 (Autophagy-related 13): involved in, NAS PMID:22562043
- Atg17 (Autophagy-related 17): involved in, NAS PMID:22562043
- Axn (Axin): involved in, IMP PMID:24809668
- CG12643 (uncharacterized protein): involved in, IMP PMID:39904737
- chico (chico): involved in, IMP PMID:12163412
- CIA30 (Complex I intermediate-associated protein, 30 kDa): involved in, IMP PMID:23226344
- CPT2 (Carnitine palmitoyltransferase 2): involved in, IMP PMID:25588812
- crc (cryptocephal): involved in, IMP PMID:19690063
- Crtc (CREB-regulated transcription coactivator): involved in, IMP PMID:18460334; IMP PMID:21127058
- cyc (cycle): involved in, IDA PMID:18840359
- Dark (Death-associated APAF1-related killer): involved in, IMP PMID:24746817
- Dcr-1 (Dicer-1): involved in, IMP PMID:25017064
- Desat1 (Desaturase 1): involved in, IMP PMID:23608455
- Dop1R1 (Dopamine 1-like receptor 1): involved in, IMP PMID:22304923
- DopEcR (Dopamine/Ecdysteroid receptor): involved in, IMP PMID:22304923
- Ets96B (Ets96B): involved in, IMP PMID:27280443
- foxo (forkhead box, sub-group O): involved in, IMP PMID:25421296; IDA PMID:29180716; IEA
- Gdap2 (Gdap2): involved in, IDA PMID:30084953
- Hr96 (Hormone receptor-like in 96): involved in, IMP PMID:19945405
- Hrb87F (Heterogeneous nuclear ribonucleoprotein at 87F): involved in, IMP PMID:22922191
- Hsp68 (Heat shock protein 68): involved in, IMP PMID:20976250
- Ilp6 (Insulin-like peptide 6): involved in, IMP PMID:29478858
- Imp (IGF-II mRNA-binding protein): involved in, IMP PMID:25821834
- ImpL2 (Ecdysone-inducible gene L2): involved in, IMP PMID:18412985
- Itpr (Inositol 1,4,5,-trisphosphate receptor): involved in, IMP PMID:23471909
- Kr-h1 (Kruppel homolog 1): involved in, IDA PMID:29180716
- loco (locomotion defects): involved in, IMP PMID:21255223
- Lpin (Lipin): involved in, IMP PMID:21300783
- Mesh1 (Metazoan SpoT homolog-1): involved in, IMP PMID:20818390
- mir-14 (mir-14 stem loop): involved in, IMP PMID:21159815
- mir-305 (mir-305 stem loop): involved in, IMP PMID:25017064
- mth (methuselah): involved in, IMP PMID:9794765
- Myc (Myc): involved in, IMP PMID:23608455
- Oamb (Octopamine receptor in mushroom bodies): involved in, IMP PMID:24923784
- p38a (p38a MAP kinase): involved in, IMP PMID:19917724; IMP PMID:21737674; IEA
- p38b (p38b MAP kinase): involved in, IMP PMID:19917724; IEA
- p53 (p53): involved in, IMP PMID:25017064
- Prx2 (Peroxiredoxin 2): involved in, IMP PMID:20976250
- Pten (Phosphatase and tensin homolog): involved in, IMP PMID:12163412
- Rbf (Retinoblastoma-family protein): involved in, IMP PMID:24809668
- REPTOR (Repressed by TOR): involved in, IMP PMID:25920570
- REPTOR-BP (REPTOR-binding partner): involved in, IMP PMID:25920570
- Rheb (Ras homolog enriched in brain): involved in, IEP PMID:12766776
- Ric (Ras-related protein interacting with calmodulin): involved in, IMP PMID:21737674
- Sdr (Secreted decoy of InR): involved in, IMP PMID:23307869
- Seipin (seipin): involved in, IMP PMID:21533227
- Sik2 (Salt-inducible kinase 2): involved in, IMP PMID:21127058
- Sik3 (Salt-inducible kinase 3): involved in, IMP PMID:21565616
- Sirt2 (Sirtuin 2): involved in, IMP PMID:34100717
- Slob (Slowpoke binding protein): involved in, IMP PMID:19846720
- sug (sugarbabe): involved in, IMP PMID:21159815
- Thor (thor): involved in, IMP PMID:16055649
- Tmem18 (Transmembrane protein 18): involved in, IMP PMID:27029472
- to (takeout): involved in, TAS PMID:12486701
- usp (ultraspiracle): involved in, IMP PMID:25421296
- zda (zonda): involved in, IMP PMID:28904211

Genes annotated directly: involved in, IBA (5):
Aduk, dec, Pepck1, Pepck2, rudhira

Genes annotated directly: involved in, ISS (12):
- mthl1 (methuselah-like 1)
- mthl10 (methuselah-like 10)
- mthl11 (methuselah-like 11)
- mthl12 (methuselah-like 12)
- mthl2 (methuselah-like 2)
- mthl3 (methuselah-like 3)
- mthl4 (methuselah-like 4)
- mthl5 (methuselah-like 5)
- mthl6 (methuselah-like 6)
- mthl7 (methuselah-like 7)
- mthl8 (methuselah-like 8)
- mthl9 (methuselah-like 9)

Complexes and other annotated entities (1):
- ATG1 protein kinase complex: involved in, NAS PMID:22562043

Further genes annotated to more specific terms (83):
BI-1, spin, Galphao, Glys, melt, CG11596, InR, RagA-B, Atg18a, RagC-D, Hsp27, Ras85D, dor, Buffy, Iml1, Mitf, hid, Atg5, Gcn2, Sec16, Sec13, Pak, Pi3K59F, Nprl3, Adgf-A,
Atg9, GLaz, CaMKII, Atg14, car, Vps39, egr, Atg16, Nup44A, Ets97D, raptor, rl, Rack1, Arc1, Raf, Vps16A, Atg8b, Atg8a, Lrrk, Rel, Wdr59, Vps11, Atg6, Erk7, Pak3,
SNF4Agamma, AMPKalpha, Nprl2, Ire1, Lst, Sesn, Atg2, lt, Atg12, Bruce, Wdr24, Vps15, Gnmt, Syx17, Pi3K92E, Atg7, Dcp-1, Atg3, Ilp2, AkhR, lncRNA:Irar, rictor, Sirt4, CG32547, trsn,
mbt, Debcl, l(3)80Fj, EndoA, BubR1, HDAC4, mio, rin

Identifier: GO:0042594
Parent terms: is a response to stress; is a response to nutrient levels
Child terms with annotated genes: cellular response to starvation (86); behavioral response to starvation (7); response to amino acid starvation (21)
